blood vessel development
Mus musculus, miEAA, miRPathDB GO Biological process mature

microRNAs (4):
mmu-miR-135a-5p, mmu-miR-669m-3p, mmu-miR-135b-5p, mmu-miR-466n-3p
